VENTX (VENT homeobox)
Homo sapiens, ChEA3 tissue library, upper GI

Content: genes co-expressed with the factor in samples of this tissue

Co-expressed genes (300):
NEUROD2 AP1B1P1 NPM1P36 CEACAMP3 TPTE2P3 BCORP1 OR4K11P SLC35G6 OPN5 NAA11 SHISA2 RP11-249L12.1 PIAS2 NHSL1 RPL17P19 STXBP6 SLC38A5 HAGH SHC1P2 PAX5 RP11-959F10.5 XK RP3-476K8.4 RP1-223H12.5 ZSCAN23
ST8SIA1 GPX1 ALDH1L1 RP11-96L14.7 TPTE2P2 DEFB124 IL3 RPL23AP8 CLEC4E GALNT9 BHLHE22 FAM217B MYO1H RP11-484L7.2 STXBP3 NFE2 SWSAP1 NANOS3 TMEM132B GSTO2 UBTFL11 TAL1 RPGRIP1 SNCA MTO1
HBD RGS10 HOOK3 CH17-258A22.4 YIPF4 SCIN RP11-10O17.1 TPH1 ZNF7 PPP1R42 GSTM3 HAUS3 GJD4 RCVRN ZEB1 RP11-38O23.4 RP11-354K4.1 RP11-352E6.2 LYRM4 ADCY10P1 PCDHB1 PLD5 TRIM60P19 MOGAT1 PCNX2
GCNT4 CCNI2 NTRK1 KIAA1210 CHST12 STARD8 ADH6 RP11-628J14.1 GTF2IP13 SULT1A1 SLC2A4 MSR1 SPATA17 PCDHGA5 RP11-694O4.1 ELAVL2 NPM1P40 BNIP3L TRABD2A PSMB9 RPL5P27 SCYL3 PRRG3 SCRT1 CPB1
GBP1P1 SHOX MIA2 NTNG1 TRIM41 ZBTB8A DCD RP11-229P13.2 SRGAP1 MRPS27 SLX4IP FAM50A TTC39C PARD6B RAB9B NR6A1 TULP4 SYT14 TCF23 PNLIPRP1 PLA2G4C ELOC FADS3 MIXL1 ADIPOQ
CARD8 ZNF268 SLC60A2P1 TBX4 RIC8B KRT18P36 MRGPRX2 RBBP8 GABBR2 RPS4XP5 RP11-451G4.2 STRADB GRIN2A MYOG CPEB1 UGT2B11 GHR SGO1P2 ZNF26 PAQR9 PTEN PCDHGA10 RP11-255M6.1 RP11-93O17.2 LCMT2
RIT1 TSNARE1 RP11-240B13.2 MYH1 CDIN1 SOCS2 MRGPRX1 RP11-94D20.1 CACNA1A SUMO1P1 PPM1N TTC19 RP5-994D16.11 MEMO1P3 SDC3 GPM6A RP11-617J18.1 ZNF774 SLC3A1 MACC1 RP11-290O12.1 ATAD3C MMAB TMEM106B RP11-71H17.1
RP11-484L7.1 AIG1 ZNF397 RUNX2 GALNT18 PSMB3 PDCL3P6 ADAM17 PGBD4 EEF1AKMT1 OSBPL6 SLC30A7 SMIM19 ZBTB20 FAM107A NCAM2 RP11-85G20.1 HMOX2 IL5RA SPATA4 PLEKHA3 ZNF70 ANKS3 AC006509.7 PLCE1
WDR45 PDZD11 FGF8 RP11-386I23.1 DPP6 LINC00680 OR9Q1 WIPF3 RP11-119H12.1 RP11-179A10.2 KAT7 AVL9 EPB41L4A ZNF280B ZNF865 LMOD3 RIC3 ME2 HSPA4L EEF1A1P31 IREB2 PRORY ADD2 KCNMB1 SLC24A2
AC144530.1 TRPM8 SIRPB2 TDRD12 ENTPD8 RP11-154D6.2 RPL7P47 SIX3 LRRC69 SINHCAFP3 ARHGEF26 ZNF688 GON7 UBE2W TMEM236 PLA2R1 SLC13A5 BCL2L2-PABPN1 RP1-130L23.1 PPARA CABCOCO1 SLC25A48 APOOL AC013470.6 BICC1
FEZ2 USF1 KCNJ3 L2HGDH RNASEH2B TOMM7 CTD-2062F14.2 SLC4A8 RP5-928E24.4 HAUS8 LGI3 CADPS SAMD5 SPACA3 SLC14A1 GRAMD4P3 RP5-1000K24.2 EFR3B ZNHIT1 C11orf58 ANK3 CDKL5 GYPC NMD3 SLC35F4
ARID3A RPS4XP18 RHD ZNF414 HMGN1P14 LRTM1 SYT12 ATF7 KSR2 HEPACAM AC009474.1 TEX9 USP8 PRCP COX7B SEC22B RP11-551L14.4 AC000367.1 TIMM50 ARIH1 SRA1 MIMS2 ZNF665 NABP1 CNOT7
